gga-miR-130c-5p
Gallus gallus, miRDB v6.0

Method: targets predicted by MirTarget, scored from 50 to 100; a score above 80 is most likely real

Predicted targets, score 80 to 90 (95):
ABRAXAS2, ACADSB, ACVR2A, ALDH5A1, ANKRD13A, AP3M1, ARMC2, ASXL2, ATF2, BEND4, CALN1, CETN3, CLMP, COX10, CREB5, CRHR2, CRKL, DCUN1D3, DIPK2A, DLG5, DNAJC11, ECE1, EIF5A2, EMC1, EPHA7,
FAM114A1, FAM168B, FAM76A, FARP1, FBN2, FGFR1, GABRA1, GAPVD1, GET4, GNPTAB, HSPA2, KHDRBS3, KLF12, LAMP1, LOC693265, LOC770883, LRFN2, LRRTM3, MAML1, MAP2K6, MATN3, MBOAT2, MFSD11, MLF1, MPZL1,
NAGA, NLRP3, NR3C1, NUBP2, NUP210, OAZ2, OLAH, PDHX, PDS5A, PIK3IP1, PLD4, PRKRIP1, PTGS2, RAD51B, RALGPS1, RAPGEF4, RECQL, RUBCN, SLC13A4, SMAD9, SMG7, SNAP47, SPIN1L, SPINT1, ST8SIA1,
STIL, SUPT20H, TAFA5, TCF12, TLCD5D, TMEM106C, TMEM163, TMEM50B, TMEM86A, TRAM2, TXNDC12, UQCRFS1, USP47, VDAC1, ZBTB7C, ZC3H6, ZCCHC24, ZFHX4, ZNF423, ZNF654

Predicted targets, score 90 to 100 (55):
- USP12-like (ubiquitin specific peptidase 12-like)
- TOX3 (TOX high mobility group box family member 3)
- SLC12A7 (solute carrier family 12 member 7)
- TRIP12 (thyroid hormone receptor interactor 12)
- RASGEF1A (RasGEF domain family member 1A)
- TPRA1 (transmembrane protein adipocyte associated 1)
- TTC13 (tetratricopeptide repeat domain 13)
- NOLC1 (nucleolar and coiled-body phosphoprotein 1)
- LYRM1 (LYR motif containing 1)
- RAB22A (RAB22A, member RAS oncogene family)
- ADAMTSL2 (ADAMTS like 2)
- ST7 (suppression of tumorigenicity 7)
- DNAAF9 (dynein axonemal assembly factor 9)
- NRBF2 (nuclear receptor binding factor 2)
- DNAJC13 (DnaJ heat shock protein family (Hsp40) member C13)
- MED1 (mediator complex subunit 1)
- IGF2R (insulin like growth factor 2 receptor)
- ACSL4 (acyl-CoA synthetase long chain family member 4)
- EPHB2 (EPH receptor B2)
- AP1S2 (adaptor related protein complex 1 sigma 2 subunit)
- TM6SF1 (transmembrane 6 superfamily member 1)
- GLIS3 (GLIS family zinc finger 3)
- NTRK2 (neurotrophic receptor tyrosine kinase 2)
- MGAT3 (beta-1,4-mannosyl-glycoprotein 4-beta-N-acetylglucosaminyltransferase)
- BTAF1 (B-TFIID TATA-box binding protein associated factor 1)
- CSTF3 (cleavage stimulation factor subunit 3)
- CIB3 (calcium and integrin binding family member 3)
- CACNA2D1 (calcium voltage-gated channel auxiliary subunit alpha2delta 1)
- CHPF (chondroitin polymerizing factor)
- ANKRD13C (ankyrin repeat domain 13C)
- ZNF800 (zinc finger protein 800)
- TP53INP1 (tumor protein p53 inducible nuclear protein 1)
- GLMP (glycosylated lysosomal membrane protein)
- SKIDA1 (SKI/DACH domain containing 1)
- EPHA5 (EPH receptor A5)
- SEC63 (SEC63 homolog, protein translocation regulator)
- BMPR1A (bone morphogenetic protein receptor type 1A)
- RERE (arginine-glutamic acid dipeptide repeats)
- BCL9 (BCL9 transcription coactivator)
- ZSWIM5 (zinc finger SWIM-type containing 5)
- CGN (cingulin)
- ADAMTS9 (ADAM metallopeptidase with thrombospondin type 1 motif 9)
- SPRED1 (sprouty related EVH1 domain containing 1)
- CD2AP (CD2 associated protein)
- ELL2 (elongation factor for RNA polymerase II 2)
- GLI2 (GLI family zinc finger 2)
- JPH3 (junctophilin 3)
- ADAMTS6 (ADAM metallopeptidase with thrombospondin type 1 motif 6)
- EGLN3 (egl-9 family hypoxia inducible factor 3)
- SERINC2 (serine incorporator 2)
- CA10 (carbonic anhydrase 10)
- MVB12B (multivesicular body subunit 12B)
- VCL (vinculin)
- HGSNAT (heparan-alpha-glucosaminide N-acetyltransferase)
- ASXL3 (additional sex combs like 3, transcriptional regulator)

Transcript models since retired from RefSeq, score 80 or more (86):
XM_004935375, XM_004935497, XM_004937195, XM_004938330, XM_004939091, XM_004948024, XM_004948025, XM_004948028, XM_015274333, XM_015274336, XM_015274341, XM_015275811, XM_015275812, XM_015275814, XM_015276966, XM_015276967, XM_015276970, XM_015277408, XM_015277409, XM_015277519, XM_015277524, XM_015278292, XM_015278610, XM_015278612, XM_015278614,
XM_015279781, XM_015279783, XM_015279986, XM_015280251, XM_015280252, XM_015280412, XM_015280609, XM_015280610, XM_015280708, XM_015281094, XM_015281988, XM_015281989, XM_015282141, XM_015284535, XM_015284603, XM_015285099, XM_015285179, XM_015285185, XM_015285194, XM_015285552, XM_015285653, XM_015285654, XM_015286046, XM_015286311, XM_015286315,
XM_015286320, XM_015286329, XM_015286332, XM_015286338, XM_015286341, XM_015287355, XM_015288097, XM_015289611, XM_015289787, XM_015290375, XM_015292274, XM_015292628, XM_015292636, XM_015292645, XM_015292652, XM_015292661, XM_015292665, XM_015293057, XM_015293637, XM_015294033, XM_015294806, XM_015294807, XM_015294809, XM_015294810, XM_015294823,
XM_015295291, XM_015296714, XM_015297362, XM_015297597, XM_015297817, XM_015297991, XM_015300196, XM_015300197, XM_015300449, XM_015301205, XM_420892
